Organism: Saccharomyces cerevisiae
Source: YeastEnrichr library GO Biological Process 2018
Set type: genes annotated to a Gene Ontology biological process

Genes (20):
TRF5, RRP45, NAB3, REX2, NRD1, RRP42, MTR4, SKI6, PAP2, USB1, RRP6, MTR3, RRP4, RRP40, REX3, RNH70, RRP43, LRP1, RNT1, RRP46

Gene set: snRNA 3'-end processing (GO:0034472)
